# mobocertinib

Organism: Homo sapiens
Source: Probes & Drugs

Targets (4):
- EGFR (epidermal growth factor receptor): inhibitor; biochemical pActivity 7.0; cellular pActivity 7.52; drug target
- ERBB2 (erb-b2 receptor tyrosine kinase 2): cellular pActivity 8.48
- ERBB3 (erb-b2 receptor tyrosine kinase 3): cellular pActivity 8.48
- ERBB4 (erb-b2 receptor tyrosine kinase 4): cellular pActivity 8.48
